Gene list: abnormality of metabolism/homeostasis
Species: Homo sapiens
Database: Harmonizome dataset HPO Gene-Disease Associations
Link: http://compbio.charite.de/hpoweb/showterm?id=HP:0001939
Set type: phenotype
Association: gene-phenotype associations by mapping disease genes to disease phenotypes
Measurement: association by data aggregation

Genes (1457):
A2ML1, AARS2, AASS, ABCA1, ABCA12, ABCA4, ABCB11, ABCB4, ABCB7, ABCC2, ABCC6, ABCC8, ABCC9, ABCD1, ABCD3, ABCD4, ABCG5, ABCG8, ABL1, ACAD8, ACAD9, ACADM, ACADS, ACADSB, ACADVL,
ACAT1, ACAT2, ACOX1, ACSF3, ACSL4, ACTA1, ACTB, ACTG1, ACTG2, ACTN4, ACVRL1, ADA, ADA2, ADAMTS13, ADAMTS2, ADK, AFF1, AFF2, AGA, AGGF1, AGK, AGL, AGPAT2, AGXT, AHCY,
AICDA, AIFM1, AIP, AIRE, AK2, AKR1D1, AKT1, AKT2, ALAD, ALAS2, ALDH1A1, ALDH2, ALDH4A1, ALDH5A1, ALDH7A1, ALDOB, ALG1, ALG11, ALG13, ALG3, ALG6, ALG8, ALMS1, ALOX12B, ALPL,
AMACR, AMELX, AMMECR1, AMN, AMT, ANGPTL3, ANK1, ANKH, ANKRD55, ANO5, ANTXR1, ANTXR2, AP2S1, APC, APOA1, APOA5, APOB, APOC2, APOC3, APOE, APP, APRT, APTX, AQP2, AR,
ARAF, ARG1, ARHGDIA, ARL2BP, ARL6, ARMC5, ARNT2, ARSB, ARVCF, ASAH1, ASCL1, ASL, ASNS, ASS1, ATIC, ATM, ATN1, ATP1A2, ATP5F1E, ATP6V0A2, ATP6V0A4, ATP6V1B1, ATP7A, ATP7B, ATP8B1,
ATPAF2, ATRX, AUH, AVP, AVPR2, AXIN1, B2M, B3GALNT2, B3GNT1, B4GALT1, B4GALT7, BAAT, BAG3, BAZ1B, BBS1, BBS10, BBS12, BBS2, BBS4, BBS5, BBS7, BBS9, BCKDHA, BCKDHB, BCKDK,
BCL11A, BCL2, BCL6, BCO1, BCS1L, BDNF, BEST1, BIRC3, BLK, BLM, BLNK, BMP15, BMPR1A, BOLA3, BPGM, BRAF, BRCA2, BRIP1, BSCL2, BSND, BTD, BTK, BUB1, BUB1B, BUB3,
C19orf12, C4A, C6, CA12, CA2, CA4, CA5A, CACNA1A, CACNA1D, CACNA1F, CACNA1S, CAMKMT, CAMTA1, CAPN3, CARD11, CARD9, CASP10, CASP8, CASR, CAT, CAV1, CAV3, CAVIN1, CBLIF, CBS,
CCBE1, CCN6, CCT5, CD19, CD247, CD27, CD2AP, CD320, CD40, CD40LG, CD59, CD79A, CD79B, CD81, CDAN1, CDC73, CDH1, CDHR1, CDKN1A, CDKN1B, CDKN1C, CDKN2B, CDKN2C, CDSN, CEACAM5,
CEL, CEP290, CEP57, CERKL, CES1, CETP, CFAP418, CFC1, CFH, CFHR5, CFI, CFP, CFTR, CHD7, CHEK2, CHKB, CHRNA1, CHRND, CHRNG, CHST6, CIDEC, CIITA, CISD2, CLCF1, CLCN5,
CLCN7, CLCNKA, CLCNKB, CLDN16, CLDN19, CLEC7A, CLIP2, CLN3, CLN5, CLN6, CLN8, CLRN1, CNBP, CNGA1, CNGB1, COA5, COG1, COG4, COG5, COG6, COG8, COL10A1, COL11A1, COL1A1, COL1A2,
COL2A1, COL3A1, COL4A1, COL4A3, COL4A4, COL4A5, COL6A1, COL6A2, COL6A3, COL7A1, COL8A2, COL9A3, COMT, COQ2, COQ6, COQ8A, COQ8B, COQ9, COX10, COX14, COX15, COX20, COX6B1, CP, CPN1,
CPOX, CPS1, CPT1A, CPT2, CR2, CRB1, CRH, CRLF1, CRPPA, CRX, CRYAB, CSF3R, CST3, CTC1, CTH, CTLA4, CTNNB1, CTNND2, CTNS, CTSA, CTSD, CUBN, CUL3, CXCR4, CYB5A,
CYBA, CYBB, CYC1, CYP11A1, CYP11B1, CYP11B2, CYP17A1, CYP19A1, CYP1A2, CYP21A2, CYP24A1, CYP27A1, CYP27B1, CYP2A6, CYP2C19, CYP2C9, CYP2R1, CYP4F22, CYP7B1, D2HGDH, DAG1, DAZ1, DBH, DBI, DBT,
DCAF17, DCK, DCLRE1C, DCTN1, DCTN4, DDB1, DDB2, DDC, DDOST, DECR1, DGAT1, DGKE, DGUOK, DHCR24, DHCR7, DHDDS, DHTKD1, DICER1, DIO1, DIS3L2, DKC1, DLAT, DLD, DMD, DMGDH,
DMP1, DNA2, DNAJB6, DNAJC19, DNAJC5, DNASE1L3, DNM1L, DNM2, DNMT3B, DOCK8, DOK7, DOLK, DPAGT1, DPM1, DPM2, DPM3, DPYD, DPYS, DSG1, DST, DUOXA2, DUX4, DYNC2H1, DYNC2I1, DYNC2I2,
DYRK1B, DYSF, EARS2, EBP, EDA, EDA2R, EDAR, EDARADD, EDN3, EGF, EHHADH, EIF2AK3, ELAC2, ELANE, ELN, ELP1, EMD, ENG, ENO3, ENPP1, EPG5, EPHX1, EPM2A, EPOR, EPX,
ERBB3, ERCC2, ERCC3, ERCC4, ERCC5, ERCC6, ERCC8, ERMAP, ESCO2, ETFA, ETFB, ETFDH, ETHE1, ETV1, EYS, F12, F5, FAH, FAM111A, FAM111B, FAM161A, FAM20A, FAM20C, FAN1, FANCA,
FANCB, FANCC, FANCD2, FANCE, FANCF, FANCG, FANCI, FANCL, FANCM, FARS2, FAS, FASLG, FASTKD2, FAT4, FBN1, FBP1, FBXL4, FECH, FGA, FGB, FGF23, FGFR1, FGFR3, FGG, FH,
FHL1, FIG4, FKBP10, FKRP, FKTN, FLII, FLNA, FLNB, FLNC, FLT4, FLVCR2, FMO3, FMR1, FN1, FOS, FOXC2, FOXG1, FOXN1, FOXO4, FOXP1, FOXP3, FOXRED1, FRG1, FSCN2, FSHB,
FSHR, FTCD, FTH1, FTL, FUCA1, FUCA2, FUZ, FXN, FXYD2, G6PC1, G6PD, GAA, GALC, GALE, GALK1, GALNS, GALNT3, GALT, GATA1, GATA2, GATA3, GATA6, GATM, GBA1, GBE1,
GCDH, GCH1, GCK, GCLC, GCM2, GCSH, GDF1, GDF2, GDNF, GFER, GFM1, GFPT1, GH1, GHR, GIP, GJA1, GJB3, GJB4, GK, GLA, GLB1, GLDC, GLE1, GLI3, GLIS3,
GLMN, GLRX5, GLUD1, GLUL, GLYCTK, GM2A, GMPPB, GNA11, GNAI2, GNAQ, GNAS, GNAS-AS1, GNE, GNMT, GNPTAB, GNPTG, GNRHR, GNS, GOPC, GOSR2, GP1BB, GPC3, GPC4, GPC6, GPI,
GPX1, GRHPR, GSN, GSR, GSS, GTF2H5, GTF2I, GTF2IRD1, GUCA1B, GUCY2C, GUCY2D, GUSB, GYS2, H19, HADH, HADHA, HADHB, HAMP, HBA1, HBA2, HBB, HBD, HBE1, HBEGF, HBG1,
HBG2, HBQ1, HCCS, HCFC1, HCRT, HDAC8, HESX1, HEXA, HEXB, HFE, HGD, HGSNAT, HIBCH, HINT1, HIRA, HJV, HK1, HLA-B, HLA-DPB1, HLA-DQB1, HLA-DRA, HLA-DRB1, HLCS, HMBS, HMGA1,
HMGA2, HMGCL, HMGCS2, HMOX1, HNF1A, HNF1B, HNF4A, HNRNPDL, HOGA1, HPD, HPGD, HPRT1, HR, HRAS, HSD11B1, HSD11B2, HSD17B10, HSD17B3, HSD3B7, HSPG2, HYAL1, IBA57, ICOS, IDH2, IDH3B,
IDS, IDUA, IER3IP1, IFIH1, IFITM5, IFT122, IFT172, IFT27, IFT80, IGF1, IGF1R, IGF2R, IGHM, IGLL1, IKBKB, IKBKG, IL10, IL12B, IL12RB2, IL17F, IL17RA, IL1RN, IL21, IL23R, IL2RA,
IL2RB, IL2RG, IL31RA, IL36RN, IL6, IL7R, IMPDH1, IMPG2, INF2, INPPL1, INS, INSR, INVS, IRF4, IRF8, ISCU, ITGA6, ITGA7, ITGA8, ITGB2, ITGB4, ITK, ITM2B, IVD, JAG1,
JAK2, JAK3, KAT6B, KCNA1, KCNE5, KCNJ1, KCNJ10, KCNJ11, KCNJ5, KCNQ1OT1, KCTD1, KCTD7, KDM6A, KIF11, KIF1B, KISS1R, KIT, KIZ, KL, KLF1, KLF11, KLHDC8B, KLHL3, KLHL7, KMT2A,
KRAS, KRT1, KRT14, KRT18, KRT2, KRT4, KRT5, KRT8, KRT81, KRT83, KRT86, KRT9, L2HGDH, LAMA2, LAMA3, LAMB2, LAMB3, LAMC2, LAMP2, LAMTOR2, LARGE1, LBR, LCAT, LCT, LDB3,
LDHA, LDLRAP1, LEMD3, LHB, LHX1, LHX4, LIAS, LIFR, LIG4, LIMK1, LIPA, LIPE, LIPN, LMBRD1, LMF1, LMNA, LMNB1, LMNB2, LMX1B, LPA, LPIN1, LPIN2, LPL, LRAT, LRBA,
LRP2, LRPPRC, LRRC8A, LYRM4, LYRM7, LYST, LYZ, LZTFL1, MAFB, MAGT1, MAK, MALT1, MAN2B1, MANBA, MAOB, MAP2K1, MAP2K2, MAT1A, MATR3, MC2R, MC4R, MCCC1, MCCC2, MCEE, MCF2,
MCM6, MCOLN1, MCPH1, MECP2, MED12, MEFV, MEN1, MERTK, MET, MGAT2, MGME1, MIF, MINPP1, MKKS, MKS1, MLLT1, MLLT3, MLX, MLYCD, MMAA, MMAB, MMACHC, MMADHC, MMUT, MOCS1,
MOCS2, MOGS, MPC1, MPI, MPL, MPO, MPV17, MRAP, MRPL3, MRPL44, MRPS16, MRPS22, MS4A1, MT-CO1, MT-CO2, MT-CO3, MT-CYB, MT-ND1, MT-ND2, MT-ND4, MT-ND5, MT-ND6, MT-TE, MT-TF, MT-TH,
MT-TK, MT-TL1, MT-TQ, MT-TS1, MT-TS2, MT-TW, MTFMT, MTHFR, MTO1, MTR, MTRFR, MTRR, MTTP, MUC1, MVK, MYB, MYD88, MYF6, MYH14, MYH3, MYH7, MYH9, MYLK2, MYO1E, MYO5A,
MYO5B, MYOT, NAGA, NAGLU, NAGS, NAT1, NBN, NCF1, NCF2, NCF4, NDN, NDP, NDRG1, NDUFA1, NDUFA10, NDUFA11, NDUFA12, NDUFA2, NDUFA9, NDUFAF1, NDUFAF2, NDUFAF3, NDUFAF4, NDUFAF5, NDUFAF6,
NDUFB3, NDUFB9, NDUFS1, NDUFS2, NDUFS3, NDUFS4, NDUFS6, NDUFS7, NDUFS8, NDUFV1, NDUFV2, NEB, NEK1, NEK2, NEU1, NEUROD1, NEUROG3, NF1, NFIX, NFKB2, NFKBIA, NFU1, NGF, NHEJ1, NHERF1,
NHLRC1, NHP2, NIPAL4, NIPBL, NKX2-1, NKX2-5, NKX2-6, NLRP12, NLRP3, NME1, NNT, NOD2, NOP10, NOTCH2, NOTCH3, NPC1, NPC2, NPHP1, NPHS1, NPHS2, NR0B1, NR0B2, NR2E3, NR3C1, NR3C2,
NR5A1, NRAS, NRL, NSD1, NSDHL, NSUN2, NT5C3A, NTRK1, NUBPL, OAT, OCRL, OFD1, OGDH, OPA3, OPLAH, ORAI1, OSMR, OSTM1, OTC, OTX2, OXCT1, P4HB, PAH, PALB2, PANK2,
PAPPA, PAPSS2, PAX2, PAX4, PAX8, PC, PCARE, PCBD1, PCCA, PCCB, PCK1, PCK2, PCNT, PCSK1, PCSK9, PDE11A, PDE4D, PDE6A, PDE6B, PDE6G, PDE8B, PDGFRB, PDGFRL, PDHA1, PDHB,
PDHX, PDP1, PDSS1, PDSS2, PDX1, PEPD, PET100, PEX1, PEX10, PEX11B, PEX12, PEX13, PEX14, PEX16, PEX19, PEX2, PEX26, PEX3, PEX5, PEX6, PEX7, PFKFB1, PFKM, PGAM2, PGAP2,
PGAP3, PGD, PGK1, PGM1, PGR, PHB1, PHEX, PHGDH, PHKA1, PHKA2, PHKB, PHKG2, PHOX2B, PHYH, PI3, PIEZO1, PIGA, PIGO, PIGT, PIGV, PIK3CA, PIK3CD, PIK3R1, PKHD1, PKLR,
PLA2G6, PLAG1, PLCD1, PLCE1, PLCG2, PLEC, PLEKHG5, PLG, PLIN1, PLOD1, PLOD2, PMM2, PNP, PNPLA2, PNPLA6, PNPO, POC1A, POLA1, POLD1, POLG, POLG2, POMC, POMGNT1, POMK, POMT1,
POMT2, PON1, POR, POU6F2, PPARG, PPM1B, PPOX, PPP1R3A, PPT1, PRCD, PREPL, PRF1, PRKACA, PRKAG2, PRKAR1A, PRKCD, PRKCSH, PRKN, PRNP, PROC, PRODH, PROKR2, PROM1, PROP1, PROS1,
PRPF3, PRPF31, PRPF4, PRPF6, PRPF8, PRPH2, PRPS1, PRSS1, PRTN3, PSAP, PSAT1, PSEN2, PSG1, PSMB8, PSMC3IP, PSTPIP1, PTCH2, PTEN, PTF1A, PTH, PTH1R, PTPN11, PTPN2, PTPN22, PTPN3,
PTPRO, PTS, PUS1, PYGL, PYGM, QDPR, RAB27A, RAB40AL, RAD21, RAD50, RAD51C, RAF1, RAG1, RAG2, RAI1, RANBP2, RAPSN, RARS2, RB1, RBCK1, RBM8A, RBP3, RDH12, REG1A, REN,
RET, RFC2, RFT1, RFX5, RFX6, RFXANK, RFXAP, RGR, RHAG, RHO, RIN2, RIT1, RLBP1, RMND1, RMRP, RNF168, RNF216, RNU4ATAC, ROM1, RP1, RP2, RP9, RPE65, RPGR, RPIA,
RPSA, RRM2B, RTEL1, RYR1, SAG, SAR1B, SARS2, SBDS, SC5D, SCARB2, SCN4A, SCN9A, SCNN1A, SCNN1B, SCNN1G, SCO2, SDHA, SDHAF1, SDHB, SDHD, SEC23B, SEC63, SEMA3E, SEMA4A, SEMA5A,
SERAC1, SERPINA6, SERPINA7, SERPING1, SETBP1, SETX, SFTPA2, SFTPB, SFXN4, SGCA, SGCB, SGCG, SGSH, SH2D1A, SHANK3, SHH, SI, SIL1, SIM1, SKIC3, SLC11A2, SLC12A1, SLC12A3, SLC16A1, SLC16A12,
SLC16A2, SLC17A5, SLC19A2, SLC19A3, SLC1A1, SLC22A12, SLC22A5, SLC25A13, SLC25A15, SLC25A19, SLC25A20, SLC25A3, SLC25A38, SLC25A4, SLC26A2, SLC26A3, SLC26A4, SLC29A3, SLC2A1, SLC2A2, SLC2A9, SLC30A2, SLC33A1, SLC34A1, SLC34A3,
SLC35C1, SLC35D1, SLC36A2, SLC37A4, SLC39A4, SLC3A1, SLC40A1, SLC46A1, SLC4A1, SLC4A4, SLC52A2, SLC5A1, SLC5A2, SLC6A19, SLC6A20, SLC6A8, SLC7A14, SLC7A7, SLC7A9, SLCO1B1, SLCO1B3, SLCO2A1, SLITRK6, SLX4, SMAD4,
SMARCAL1, SMC1A, SMC3, SMCHD1, SMPD1, SNAP29, SNRNP200, SNRPN, SNX10, SOS1, SOST, SOX18, SOX2, SOX3, SP110, SPATA16, SPATA7, SPINK1, SPINK5, SPINT2, SPR, SPTB, SPTLC1, SQSTM1, SRD5A2,
SRD5A3, SSTR5, STAC3, STAR, STAT1, STAT3, STAT4, STEAP3, STIM1, STING1, STK11, STOM, STS, STX11, STX16, STX1A, STXBP2, SUCLA2, SUCLG1, SUFU, SUMF1, SUOX, SURF1, SYCP3, SYNE1,
SYNE2, TACO1, TAFAZZIN, TARS2, TAT, TBCE, TBL2, TBX1, TBX4, TCAP, TCF3, TCIRG1, TCN2, TERC, TERT, TF, TFG, TFR2, TGFB1, TGM1, TIA1, TINF2, TJP2, TK2, TLR4,
TLX1, TMC6, TMC8, TMEM165, TMEM70, TMPRSS15, TNF, TNFRSF11A, TNFRSF11B, TNFRSF13B, TNFRSF13C, TNFRSF1A, TNFSF11, TNFSF12, TNNI3, TNPO3, TOPORS, TP53, TPBG, TPK1, TPMT, TPO, TPP1, TRAF3IP2, TRAF6,
TRAPPC11, TREX1, TRIM32, TRIP11, TRMT10A, TRMU, TRPC6, TRPM6, TRPV4, TSC1, TSC2, TSEN54, TSFM, TSHB, TSHR, TSPYL1, TST, TTC8, TTN, TTPA, TTR, TUB, TUFM, TULP1, TWNK,
TYK2, TYMP, UBA1, UBR1, UFD1, UGT1A1, UMOD, UMPS, UNC13D, UNG, UQCC2, UQCRB, UQCRC2, UQCRQ, UROC1, UROD, UROS, USB1, USH2A, UVSSA, VANGL1, VCP, VDR, VHL, VIPAS39,
VKORC1, VLDLR, VPS13A, VPS33B, VPS45, VTI1A, WAS, WDPCP, WDR19, WDR35, WFS1, WIPF1, WNK1, WNK4, WNT7A, WRAP53, WRN, WT1, XDH, XIAP, XK, XPA, XPC, YAP1, YARS2,
ZAP70, ZBTB24, ZEB2, ZFP57, ZFY, ZMPSTE24, ZNF513
